H3K4me2 CH12.LX mm9
Mus musculus, Enrichr library ENCODE Histone Modifications 2015

Set type: genes marked by a histone modification in a cell type, from ChIP-seq
Resource: http://genome.ucsc.edu/ENCODE/downloads.html

Genes (1999):
Aicda, Tpd52, Rbpjl, Madd, Kdm8, Klhl36, 2810408A11Rik, Slc39a6, Ndufa12, Serpinb6b, Npl, 4931440P22Rik, Xdh, Sord, Gm9895, Snrnp25, Tceal5, Gm15612, Nipal4, Tnfrsf17, Exoc6, Jchain, Thsd1, Zkscan6, Bola1, Mims1,
Slc4a8, Pgf, Rab15, Lars1, Cped1, Tbcb, Tnfsf15, Slc45a3, Nudt18, Foxo4, Met, Vars2, Nagpa, Trim68, Ankrd13c, 8430429K09Rik, Mrps26, Gpat3, Iqgap2, Zfp46, Osgepl1, Ube2r2, Klhl32, Peli3, F2r,
Phb1, Lrr1, Otogl, Slc41a3, Homer3, Bsnd, Ifi209, Plin3, Ttc8, 9330117O12Rik, Plin5, Chka, Hycc2, Lima1, Mrps11, Ppp1r13b, Cr1l, Gpr146, Pex11a, Upp1, Cd36, Evpl, Gimap3, Atg14, Rps6ka2,
Gabrd, Prkag3, Lamc1, Fbxo7, Rnf24, D930020B18Rik, Coro2b, Supv3l1, Gm16702, Kcnq4, Pnma8b, Clec1a, Aph1c, Qpctl, Zfp827, Slc38a5, Exoc2, Tmem258, Mtpap, Slc33a2, Trdmt1, Ufsp2, Cryl1, Myl12b, Ppfia3,
Mfsd12, Ankrd13a, Col5a1, Spry4, Smco1, Flt3, Hpcal1, Col4a5, Scarna13, Mtss2, BC051628, Plekhm3, Cdkl4, Rgs7, Socs6, Neil3, Mir706, Gsto2, Apeh, Wdsub1, Snx14, Amacr, Vps33b, BC052040, Tgfb3,
Ccdc15, Abhd5, Rhobtb3, Plxna3, Hpcal4, BC055111, Cd46, P4ha2, Vwa8, Leng9, Impa2, Ttc12, Vcl, Mylip, Vash2, Zbtb49, Paqr4, St3gal5, Zswim7, Rpusd4, Pbx3, Galnt5, Rasl12, 2610008E11Rik, Arc,
Rtkn2, Ric8a, Gtf3c3, Cwf19l2, Fam89a, Oxr1, Lcp1, Prss41, Bsn, Gpx8, Rnf185, Pmaip1, Ccdc38, Aph1b, Tcp11l2, Wdr38, Nuak2, Fig4, Snord72, Chsy1, Mettl27, Col23a1, Ttc22, Slc8a2, Grb14,
Msl3, Oas3, Trmt10b, 1700007F19Rik, Rflnb, Akap3, Bbs5, Mis18a, Camk1, Ints12, Snord17, Cdk10, Tcp11x2, Tsnax, Xrcc5, 4930449E18Rik, Agpat3, Acvr2b, Bmp1, Cass4, BB557941, Klc4, Fam227a, Pou2f3, Tent5b,
A230020J21Rik, Foxp4, Sema3g, Peak1, Bcas3, 4933427E11Rik, Zfp316, Mknk1, Ubap1, Churc1, Ubald1, Mccc1, Nsg2, Siah1a, Fam81a, Dio1, Daxx, Ccdc88a, Vps53, Fmo5, Dgat1, Zfp458, AI987944, Cr2, Tctn3,
Tlr1, Actg2, Ctnna3, Arrb1, Srcin1, Meiob, Ccnd3, Tspo, Sgcd, Pot1b, Gstm4, Rab27a, Synpo2, Mall, Uqcr10, Ncoa7, Pheta1, Gpam, Mok, Sdhc, Wdr73, Fancl, Nnt, Otulinl, Camk2n2,
Pde4dip, Zfp560, Disp2, Abcg3, Vamp4, Serinc5, Matcap2, Zdhhc8, Gm11627, Phf1, Erp29, Gm15471, Olfml2b, 1110036E04Rik, Tusc2, Slc52a3, Mbd6, Akap19, Nop16, Strn4, Mccc2, Zfp964, Ldlrad3, Cux1, Hpse2,
Cfap410, Ptpn3, Uqcrb, Tsen2, Pcca, Sros1, Nfe2l3, Amigo1, Gpnmb, Cenpn, Osmr, Cgn, Hykk, Dusp10, Ap1m1, Rln1, Prkra, Gfi1b, Card19, Tmem71, Armcx6, Dmac2, Zranb3, Sh3tc1, Zfhx3,
Zfp319, Mims2, Mrpl53, Dnttip1, Klhl26, Cyb5d2, Npdc1, Ocln, Stau2, Mboat2, Lpcat4, Gm13582, Akr1b10, Arfgef1, Myh11, Art2a, Zfp358, Msto1, Gpc1, Cbx8, Pag1, Slc7a4, Lzts3, Snai3, Mettl26, Lrrc61,
Fut8, Krtap3-3, Ramac, Neurod4, Pygo2, Yipf7, Fubp3, Dsg2, Shisa2, 4930428O21Rik, Gdf1, Tmem116, Afdn, Mt2, Lrrc8c, Gng7, Slc35f2, Sfxn3, Tlr5, Ttc38, Ube2d1, Nsrp1, Ift38, Pgap6, Dtna,
Usp46, Plscr5, Isl2, Lrrc8b, Appl1, Nae1, Ptrh2, Kcnc3, Nectin1, Cibar1, Arl5b, Gck, Cmtm3, Elovl3, Rxra, Il17a, Insig1, Stam2, Bcl3, Setd4, Eif3a, Lasp1, Spsb1, Csf2rb, Tmem51os1,
Trpa1, Cep41, Ublcp1, Atp6v1h, Scml4, C030034I22Rik, Ntan1, A930005H10Rik, Gm14207, Spag1, Ccne2, Pimreg, Focad, Slc38a9, Ttc28, Pgpep1, Capn5, Mgst3, Vsig1, Gmpr, Zfp35, Zfp52, Pak3, Gsta4, Entr1,
Spta1, Cdr2, Ivd, Clmn, Ccl4, C1d, Lrrc49, Ube2l6, Iftap, Wipf1, Slc44a1, Crip1, Hrh2, Gan, Slc35d3, Gm7457, Slfn1, Cav1, Gstm5, Oscp1, Zfp661, AF357399, Csgalnact2, Clgn, Rack1,
Ephx2, Cmtm8, Dnaaf3, Rgs10, Ntaq1, 2610318N02Rik, Dnajc28, Mrps6, Pkd2l2, Cacna1a, Grik4, Arhgap33, Sdr39u1, Tmem91, Rnasel, A930018P22Rik, Vim, Slc9c1, Man1a2, Scfd2, Alg9, Or52n4, Ttll6, Senp6, Bbs10,
Snx9, 2310065F04Rik, 1500009L16Rik, Msl3l2, Stap2, Ttf2, Gemin2, Bmyc, Alg6, Spa17, Rbm4b, Chek1, Lekr1, Rgs12, Arl4d, Tlr6, Usp27x, Prxl2a, Cdkl2, Mir191, Cope, Gimap1, Ppp3cb, Pla2g4a, Icosl,
Maip1, Map1a, Nhlrc2, Zdhhc14, Usp40, Kcnh4, Hmbox1, Rgs16, Ebpl, Fndc4, Prelid2, Arl3, Slc23a2, Gulo, Ggt6, Ahrr, Babam1, Rmi2, Ppara, STRA13, Usp43, Tnrc18, Camkmt, Plek2, Sbf2,
Vamp5, Tnfrsf23, 9430038I01Rik, Pxmp4, Rab3il1, 2310034G01Rik, Dhrs11, Aldh3a2, Fbxl8, Ap5b1, Tmc7, Etv4, Porcn, Vangl2, Gfod2, Rgs4, Pex19, Edn3, Letm1, Acsf3, Mfsd2b, Camk2n1, Pcyox1, Slmap, Zfp69,
Rgs1, Ctdsp1, Gm10638, Ube2d-ps, Zfp185, Il12rb2, D630003M21Rik, Taf1b, Gm10033, Pbx4, Pdxk-ps, Shcbp1, Slc46a1, Golm2, Pdlim4, Anxa8, Dxo, Tert, Dok4, Rrad, Plcd1, Tmem220, Tex48, Clstn3, Ndufb2,
1700018L02Rik, Armh3, Lpar4, B4galt1, Gsto1, Pisd, Btk, Mettl13, Pigx, Ddx23, Cyp4f17, Gm21057, Mrps31, Slc29a1, Rnase6, Mx1, Mapk6, Ssh2, H2bc18, Nat10, Zfp92, Pou4f1, Ankrd9, Tcam1, Nt5m,
A630019I02Rik, Arhgef2, Kif19a, Caskin1, AW112010, Hyal3, Bpi, Cacna1g, Map3k11, Dpysl5, Smug1, Drd1, Kifc3, Hsd11b1, Fbxl21, Chmp4c, Fzd5, Cacnb2, Klrk1, Aifm3, Il7r, Tmem203, Pcbp4, Spata7, Msl1,
Dph5, Mir20a, A930015D03Rik, Wdr90, Eif3l, Ldah, Ppdpf, Plxna4, Chmp1b, Hax1, Tradd, Nudt8, Dclre1a, Kcnk6, Ints6l, Slc6a13, Galnt1, Serpine1, Lyar, Parp4, Ppp2r5b, Get3, Heyl, Ggnbp1, Dok7,
Sh2b2, Mc5r, Eif1ad, Nlrp10, Cnppd1, Napepld, Gsc, Cldn25, Pgap1, Zfp1, Rassf7, Carmil3, Samd14, Gimap6, Vsig10, Snx1, Zdhhc7, Copa, Kcnn3, Kcnn1, Hs3st1, Xrra1, Arap1, Adgra2, Smim8,
Snf8, AW046200, Commd5, Zbtb22, Tep1, Nup160, Pik3c2a, Ltbp2, St3gal4, 4930473A02Rik, Wars2, Pgm2l1, Sir2l1, Spred1, Dipk1b, Socs3, Rnf125, Sec61b, Prkag2, Tmie, Tbc1d2b, Jag2, Rnf182, Ppm1l, Lmnb2,
D630045J12Rik, Bcl6b, Slc15a3, Snrpd1, Qtgal, Mcat, Dars1, Tmem53, Antxr1, Pdzd4, Sap30l, 1700028I16Rik, Carmil1, Itga7, Psrc1, Tspoap1, Mvk, Zbtb45, Cystm1, Sanbr, Ppp1r14a, Adamts17, Rasgrp4, Vdac1, Dnaaf6,
Dnajb11, Numbl, Bccip, Ptch2, Zbtb3, Rad54b, Papolg, Olfml2a, Dnai2, Kcns1, Traip, Gm19710, Enho, Tyw5, 1110046J04Rik, Zfp597, Rsad2, Cenph, Zfp523, Marchf8, Abhd8, Hivep3, Vps28, Prim1, Rbm22,
Rftn2, Scg2, 2610037D02Rik, Papss2, Man2c1, Slc26a7, Acvr1b, Uba5, Particl, Acsf2, Ibtk, Cfap43, Itga4, Tafa3, Scimp, Rrp12, Rab3d, Fam131b, Cox20, Fmn2, Mark4, Cyb561, Zfp809, Otub1, Ttll1,
Xcr1, Mir695, 4931414P19Rik, Tnfrsf25, Ogfod3, Fhod3, Cdhr5, Abra, Pcdhb12, Gm11696, Crb1, Wnt11, Id1, Platr8, Mydgf, Ppp4r4, Nptxr, Osm, Tcn2, Ndufaf2, AU023762, Zfp780b, St3gal2, Tmem192, F630111L10Rik,
Atrnl1, Alg3, Glyat, Tuba8, Pcsk1, Wdr35, Pcdhb15, Cars2, Zfp873, Cfp, Aven, Ank, Pgd, Fam241a, Rnd1, Mir219a-1, Zfp637, Tmem106a, Psme2, Cox7a1, Ccdc180, Aftph, Zfp300, Slc19a3, Cln3,
Evi5, Acbd5, Mcm4, Mib2, Prokr1, Ccdc57, Slc13a5, Nxt2, Ago4, Ttk, Cd96, H2bc13, Cpap, Zfp760, Erap1, Stard13, Smpd2, Wdr55, Pik3ca, Dusp28, Crlf1, Nmi, Plekhf1, Gprc5a, Pak6,
4932413F04Rik, Ankrd63, Mir149, A530088E08Rik, Gtpbp8, Wdr41, Trim65, Thoc6, Bank1, Npsr1, Actc1, Mtif2, Hexd, Rab39a, Irs2, C2cd4c, Fam237b, Tc2n, Arid2, Klhl38, Hddc3, Armc5, Ube2k, Dab2, Plgrkt,
Cyp2s1, Gfpt2, Slfn9, 3300002I08Rik, Hdhd5, Gm17801, Phf19, Itgb1, Zhx1, Cxcl11, Eno4, Mzf1, Cdc25c, Ap3m1, Ift20, Ubn1, Mcf2, Zfp68, Nagk, Ngly1, Gphr, D130020L05Rik, Snora70, Dynlrb2, Tle2,
Coq8a, Stx7, Tyw1, CYPT9, Elp2, Hcfc1r1, Dusp16, Etaa1, Ddx52, Shpk, Prkaa2, Nacc2, Clec16a, Cabyr, Mst1r, Cox14, Oprk1, Prdx5, H2bc12, B3gnt7, Pierce1, Rap1gds1, Tspan15, Tmem209, Snord35b,
Podxl, Bambi-ps1, Nckap5l, Pnpla7, Tmprss11a, Lysmd3, Rps6ka4, Cog7, Lrrc14, Plxnb1, Rdh12, Dydc1, Ccnq, 1700017G19Rik, Mir713, Rab19, Ddx21, BC051142, Morc2a, Rhoj, Esrp2, Ank2, Creb5, Ccser2, Adgrg2,
Cd55, Hectd2, Mafa, Tmem106c, Xpa, Adam5, Vipr2, Phactr2, Mmp11, Ly75, Nxn, Atp8b5, Zfp595, Smkr1-ps, Sla2, Kiz, Pmpca, Slc49a4, Igsf11, Gm20556, Cfap206, Tmem51, Baiap2, Arhgap10, Rin2,
Abca5, Tnfsf10, Kcnq5, Mturn, Zfr2, Fadd, Pex11g, Sema3b, Bhlha15, Oosp1, Nme3, Jrk, Pard6b, Zbtb8os, Npy1r, Psmb2, Syk, Dclk3, Zfp28, Gja4, Mpzl1, Cldn4, Iqcg, Eif4e, Tbx21,
Tmem237, Myof, H3c7, Mterf2, Map1s, Pcyt1a, Syce1l, Gm5475, Irf2bp2, Lag3, Zfp13, Lgals9, Trim62, Dusp23, Pnisr, Saxo6, Exph5, Nol10, Arhgef28, Ifit1, Pdzd2, Slc12a9, Psmb8, Mad2l2, Galnt4,
Anapc10, Hars2, Ppm1b, 9530068E07Rik, 1700113A16Rik, Sirt4, Slc2a8, Tmem63b, Armh1, Plcb3, Adamts4, Fam221a, Hsd17b4, Tmem128, St8sia2, Ece1, Mir15b, Tead3, Higd2a, E2f6, Slc6a3, Dvl2, Zfp580, Cyp4f39, Zdhhc13,
Mapre3, Tssk6, Fis1, Phospho1, Src, Arhgef39, Rtf1, Rb1, Isg15, Spmip4, Tmem218, Fhl1, Gmcl1, Gng3, Pxylp1, Tecpr1, Tmem9b, 2900026A02Rik, 2210414B05Rik, Styx, Gpr176, H2bc6, Gpr157, Rap1gap, AU041133,
AI836003, Ndufs6, Zfp184, Bbs2, Prss23, Fcrl5, Mgat3, Zfp266, Mettl15, Dkkl1, Il34, Mrpl27, Eya3, Ccdc28a, Bad, Megf10, Agpat1, Krt222, Nipal1, Hyal2, Gna15, Fuca2, F9, Ift74, Tada2a,
Hepacam2, Ccs, Bag3, Afg2a, Gm5431, Synpo, Tmem232, Ttc9b, Cdt1, Lockd, Me3, Ptk7, Nckap1, Rarg, Depdc1b, Ssna1, Kcnh6, Sort1, Ern2, Esco1, Alkbh3, Ramacl, D5Ertd605e, Slc35d2, Slc16a14,
Nhp2, Mnt, Flt4, Phf5a, Erc1, Paqr7, Mir677, Agtr1a, Oprl1, Mtfp1, Capsl, Fbxo17, Parp9, Gna14, Mtx2, Alkbh6, Map7, Zfp963, Nkd1, Rhoc, Slc14a1, Pdzd9, Polr2i, Lrfn4, Kirrel2,
Ggn, Ddx31, Nkx1-2, Pigh, P4hb, Drc11, Cfap299, Scn1b, Ino80, Chrac1, Als2cl, Gpr34, Rhbg, Kmo, Kcna2, Sema6c, Trim39, Cnksr3, Tmem151a, Zfp94, Aif1l, Trim40, Arhgef3, Ifngr1, Ubl7,
Cisd3, Nhsl1, Cabcoco1, Cyp4v3, Pdcd2, Mir704, Creb3l1, Gmds, Glp1r, Rhpn1, Zbp1, Spice1, Spink5, Cyp2u1, Pcdhb11, Rab9, Tomm6, Tbc1d19, Shq1, Tll2, Ddx56, Them4, Plod1, Mlxipl, Wdr62,
Ccdc167, Gtf3c4, Nfix, Neurl2, Odaph, Hspg2, Gls2, 3110021A11Rik, Atp1b2, Sertad1, Ptrh1, Prkar1a, Cemip2, Arhgdig, 5330413P13Rik, Rfx5, Akr1c14, Vps51, Exoc7, Mamld1, Dync2i1, Msrb2, Ciz1, Il22ra1, Ltbp4,
Snord33, Neo1, Col6a2, Adam15, Laptm4a, Ecm2, Rnf112, Nprl2, Trmt112, Dcbld1, Dst, Tmem185b, Chpt1, Pip5k1b, Kptn, Rtl5, Pglyrp2, Pgap3, Avpi1, Azin2, D330050G23Rik, Mc3r, Rarres1, BC002163, Pex10,
Bcl2l2, Nthl1, Mak16, Cplane1, Trip4, Dnaaf2, Perp, Epop, Gsdmd, Ift57, Prxl2b, Arid3c, Eml3, Calcrl, Camk2g, Gm1647, Rtn4r, Myl6, Tigd3, Arhgap27os3, Tmem176b, Suv39h2, 5830416I19Rik, Hoxd3os1, Dmtn,
Mppe1, Mrm3, Polr1g, Icam1, Enah, Entpd4, Cog1, Kyat1, Ntn1, Clec5a, Csn3, Brat1, Ccnj, Col5a3, Rab11fip2, Gpn3, Gm12522, Scrt2, Tnfaip2, Ccdc87, Shisa5, Fam98c, Ddit4l, Rab36, Flicr,
Fbxl18, Gcm2, Slc5a3, Rab40b, Zfp146, Il17rd, Fiz1, Hras, Pcdhb13, LHFP, Nsun5, Pdk1, Gucy2g, Zmynd10, Decr2, Iqcb1, Adissp, Syngr1, Tex2, Adk, Tmem184b, Dmxl1, Snord100, Ubtd2, Dbi,
9930012K11Rik, P2ry12, Dock6, Casp7, Cnih2, Apba1, Lrrc4b, Zfhx2, Tcerg1l, Stard10, Zfp174, Cercam, Faap20, Ift88, Gpr3, Hnmt, Clec2i, 5730522E02Rik, Atad1, 1700063O14Rik, Ypel1, Psen2, Itpa, Tfr2, Hmx3,
Il6, Psmc3ip, Clns1a, Itih5, Ramp2, Fzd4, Abhd10, Ankrd6, Neurl1a, Cbs, Egfl6, Gpld1, Selenom, Ruvbl2, Bud23, Mocs2, Pros1, 5730403I07Rik, Gm16677, Ercc8, Vps9d1, Aplp1, Kat5, Gne, Pls1,
Fsd1, 1810055G02Rik, Cfap161, Zfp692, Apobec1, Abcd4, Ikbkb, Neurog3, Snora74a, Tars3, Snrnp27, Gpatch4, Apol10b, Fsip1, Hebp2, Wfs1, Zcchc8, Hdhd3, Zfp382, Copz2, Mycbp, LTO1, Slc18a1, Kcnq1, Tanc2,
Plscr3, Cox16, Scp2, Trrap, Abtb3, Fbxo16, Gm16062, Clmb, Tnni2, 1500012K07Rik, Resf1, Ftsj3, Ica1l, Arhgap8, Efcab7, Micu3, Mettl1, Rela, Sv2a, Mlx, Scn3b, Wdr81, Foxa3, Fgd1, Serpinb7,
Mrps33, Rasl10a, Iglon5, Wdr46, Grap2, Tmem121b, Myo5a, Hsd17b7, Uqcc2, P2ry2, Ola1, Snora28, Clec12a, Ccdc112, Mlh3, H2ac8, Skida1, Tarbp2, Snx15, Tbc1d7, H4c6, Tubg2, Tubb2b, Sfrp4, Atp7b,
Glrp1, Clybl, Efr3b, Tbc1d13, Ghr, Ahr, Gdpd1, Rdh13, Zbtb32, Atp6v1c2, Zmym3, Mrpl14, Pld2, Dele1, Fcgr4, Hlf, Nln, Cebpb, Ddx19a, 3110009E18Rik, Fhdc1, Mpc1, Mir142, Akap9, Ogfod2,
Ckmt1, Esr2, Mir3069, 2900041M22Rik, Gm16861, Rcor1, Tmem67, Camkk2, Shc4, Timeless, Barhl1, Dipk1a, Zfyve28, Aoah, Acad12, Atg12, Neurl1b, Hoxc6, Pgm3, Isyna1, Dscaml1, 5830428M24Rik, Chadl, Csgalnact1, Tbl3,
Epb41l4b, Osgin1, Lhx1, Prc1, Tspan4, Csrp2, Oas1a, Tamalin, Bnip1, Smox, Nphp4, Zdhhc2, Kcnc1, Large2, Tnfrsf14, Abcc6, Slc39a13, Ramp3, Stap1, 4933439C10Rik, Ttc19, Atp7a, Cstad, Cmtm6, Zhx2,
Ccdc110, Ptk2, Manba, Lrrc39, Fto, Slc19a1, Gm16796, Hdac11, Carinh, BC049715, Irak4, Smtnl2, Pdcl3, Homez, Spata6l, Mpp3, Prkch, Nsun7, Pdzk1ip1, Atf7, H2ac12, Lrfn1, Chst10, Tut1, Rbm12b1,
Lum, Tbx6, Ifit1bl2, Cst7, Tmem117, Tcea2, Gpr156, Tpm3, Cenpf, Stim1, Tnfrsf13b, Klk8, Atg101, Isg20, 1700065D16Rik, Polr3g, F730035M05Rik, Syn1, Adora1, Aspm, 5730409E04Rik, 9530082P21Rik, Anxa3, Zfp786, Mir19b-1,
Baz1a, Kcnj11, Vps35l, Anapc2, Cers1, Lrrcc1, Mir100hg, Rab6b, Zer1, Lmo7, Dusp18, Dna2, Cfap65, L1cam, I730030J21Rik, Ikzf5, Zfp688, Pwwp2b, Itgam, Eef1akmt2, Aqp3, Stom, Spic, Mir5121, Lrrc36,
Zhx3, Batf2, A630066F11Rik, D030040B21Rik, Zswim3, 4930558J18Rik, Mybpc1, Slc38a12, Mia2, Phpt1, Itga6, Zfp219, Ube2t, Ccdc62, Rabepk, Lrrfip2, Dnajc18, Zfp449, Ppm1m, Atp5pb, Tspan31, Chd2, Zfp579, Coxfa4, Msi1,
Naaa, Syt17, Jup, Gm3336, Map3k5, Casd1, Ttc7, Chfr, Zfyve16, Slc6a4, Lmf1, Zfp653, Rgs9, Cltb, Cln6, B3galnt1, Fnbp1l, Ccdc92b, Tubb2a, Ms4a7, Pinlyp, Crebl2, Rnf13, Galnt18, Tspo2,
Alg10, Dram1, Fads2, Fanci, Fanca, Letm2, Calhm6, Lhpp, Tmem100, Cdh22, A430090L17Rik, Cfap263, Zfp235, Hs3st6, Casp12, Ccdc39, Card14, Insyn1, Gipc3, Mmp28, Palb2, Zfp81, Shisal2b, CYPT10, Ccl20,
Ncapg, Zfp459, Gstp1, Ntn4, Stk33, P2rx5, Tsn, Ppox, Slc9d1, Mir1956, Nhsl3, E330013P04Rik, Oas1b, Rhou, Onecut1, Ndor1, Fen1, Hsh2d, Cxcl2, Fndc3c1, Rundc3b, Zfp276, Manbal, Tmed1, Lrrc45,
Mroh1, Echdc2, Tmem63a, Srd5a3, Apba3, Pidd1, Nudt9, Slc9b2, Washc3, Fchsd1, Zranb2, Zfp128, Fbxo9, AI118078, E130018N17Rik, Gzma, Zfp946, Fam187b, Il18rap, Itgb8, Atpsckmt, Cimip6, Chrdl1, Qsox1, Rassf6,
Entpd3, Eogt, Sned1, Cuedc1, Dennd4b, Dnah11, Cnot4, Ifi44, Fbxo25, Pmp22, Rnf123, Abca9, Sidt1, Ubd, Zswim5, Pced1a, Fa2h, Slc36a1os, Dag1, Lrrc28, Lgals8, Actl6b, Glod4, Paqr5, Cdh24,
Mblac1, Tasl2, Prdx2, Pdgfa, AI607873, Ferry3, P2ry10, Bysl, Gucy1a1, Scel, Dlx4, Mapk13, Tgm2, Bmx, Cops3, Enpp4, Dennd1b, Fam20b, Rad51b, C8g, Ccdc74a, Tnfaip8l1, Fmc1, Cypt4, Aco1,
Stk26, Troap, Slc11a2, Idh3b, Gmeb2, Per3, Lrba, Vps25, Elmod2, Kif17, Mrpl46, Rmc1, Etv5, Scn3a, Reep2, Pafah1b3, Ankle1, Elovl5, Ppt1, Cyp51, Snora16a, Nos2, Ptprn2, Slc35f6, Rhpn2,
2300009A05Rik, Zfp133-ps, Adipor2, Psmg1, 1700049E15Rik, Sqor, Uros, Rsph4a, Znhit1, Fbxo44, Dnaaf4, Setd1a, Nova2, Ipo13, Tmtc4, Tlr11, Ccnh, Cda, H1f1, Wnk4, Lnpk, Dok3, Actr3b, A330032B11Rik, Ndufs5,
Glt8d1, Clec2l, Cdc42ep2, Mras, Cacnb1, Ift52, 1700003M07Rik, Nipsnap1, Diras1, Tnfrsf11b, Tmem44, Commd10, Ubxn8, Mrpl39, 4933405D12Rik, Itpkb, 4930581F22Rik, Nherf2, 3110040N11Rik, Dhdh, 1700066M21Rik, Fra10ac1, Asap2, Ryr1, Klrd1,
Ca13, Dcaf10, Nme5, 9130401M01Rik, Spn, Snora64, Ccdc124, Lrif1, Tsc2, Kank2, Paxip1, Vps26a, Tle3, Dis3l2, Nek4, Chn1, Gnao1, Rnf144a, Fxn, Slc46a3, AW495222, Snora17, Itga1, Gas2, Gchfr,
Tefm, Nicn1, C1ra, Ttll13, Slc6a8, Clock, Drc2, Mxd1, Six5, Slc25a43, Gng4, Sppl2a, Morf4l2, Tmcc1, Ptpn23, Slc25a23, Lama5, 2810429I04Rik, Gabarapl2, Mapk10, Carhsp1, Celf5, Dnaaf11, Nrtn, Abat,
Spag5, Nid2, Kctd16, Hbegf, 9530027J09Rik, Mapk9, Kash5, Lrrc23, Haus4, Mcur1, Gas2l1, Plat, Itga8, Nedd8, Tmem125, Col14a1, Ino80b, Scnn1g, Ahi1, Mdh1b, Tfcp2l1, Cxcr3, Tnfaip3, Zbtb6, Lims2,
Lhx1os, Zfp949, Exoc3l4, Mtx1, Zfp444, Pak1, Agmo, Smim1, Rapgef3, Pear1, Or10p1, P4ha3, Wdr70, Usf2, Lrrc56, Sbk2, Acaa2, Rnh1, Slc17a7, Slc17a5, Gab3, Armc2, Syngr4, Acot8, Dpf3,
Wwox, Stk32c, Ctsl, Ube2v2, 6530411M01Rik, Tbp, Farp2, H2-Q10, Copg2, Smtn, Etfb, Frs3, Ly9, Ccn4, Rp9, Map7d1, Gm14379, Fam151b, Snora52, Snx24, Sec62, Ssmem1, Fbxw11, Gm5069, Zkscan8,
Pigt, Tmem161b, 1700016H13Rik, Ten1, Tiam2, Plekhh1, Echdc1, Rpap1, Rnmt, Ube2i, Cotl1, Nf1, Zfp641, Zfp764l1, Zfp169, E130112N10Rik, Fgf14, Kctd11, Hck, Frmd5, Rtp4, Nuf2, 4921504E06Rik, Lhx4, Poc1a,
Maco1, Jakmip2, Fxyd6, 9330175M20Rik, Chac2, Loxl4, Shisa4, Lypla2, Miga2, Bzw2, Dync2h1, Cpne3, Hars1, Stk35os1, Edf1, Ldlrad4, Ift22, 1700022H16Rik, Ascl4, Myrf, Zfp639, Zfp609
